Organism: Homo sapiens
Source: Probes & Drugs

Targets (9):
- ADRB3 (adrenoceptor beta 3): biochemical pActivity 8.15
- CYP2D6 (cytochrome P450 family 2 subfamily D member 6 (gene/pseudogene)): biochemical pActivity 5.9
- ADRB1 (adrenoceptor beta 1): biochemical pActivity 8.52
- CASR (calcium sensing receptor): cellular pActivity 6.23
- ADRB2 (adrenoceptor beta 2): biochemical pActivity 8.89
- SLC6A3 (solute carrier family 6 member 3): biochemical pActivity 5.92
- SLC6A4 (solute carrier family 6 member 4): biochemical pActivity 7.21
- SLC6A2 (solute carrier family 6 member 2): biochemical pActivity 6.22
- KCNH2 (potassium voltage-gated channel subfamily H member 2): biochemical pActivity 6.43

Compound: PD085988
